Organism: Mus musculus
Source: Gene Ontology annotations
Aspect: biological process
Evidence codes: IMP mutant phenotype

Genes annotated directly (3):
- Adarb1 (adenosine deaminase, RNA-specific, B1): acts upstream of or within, IMP PMID:20826656
- Gli2 (GLI-Kruppel family member GLI2): acts upstream of or within, IMP PMID:10409510
- Dcc (DCC netrin 1 receptor): acts upstream of or within, IMP PMID:9126737

GO term: spinal cord ventral commissure morphogenesis
The process in which the anatomical structures of the spinal cord ventral commissure are generated and organized.
Identifier: GO:0021965
Parent terms: is a central nervous system projection neuron axonogenesis; part of spinal cord development
